Organism: Homo sapiens
Source: Enrichr library Orphanet Augmented 2021
Set type: genes associated with a disease
Resource: http://www.orphadata.org/

Genes (114):
FGF8, TGIF1, RBFOX2, TMSB15A, KIRREL1, HDAC2, ALDH7A1, NODAL, IGDCC4, SOX3, LYPD6, FAT1, ZNF423, FRAS1, ADGRL2, VASH2, SHH, DISP1, MSI1, PTCH1, GLI3, TENM3, CDON, CECR2, ANTXR1,
SOX2, HES3, AADAT, PCDHB2, ZIC5, SIX3, CACHD1, ZIC3, GJC1, PHF21B, HCN4, ACVR2B, FGFR1, NASP, TSPAN6, STAG2, SKIDA1, TEAD1, RIMS4, KIAA1549, GLI2, RCOR2, ADAMTS20, SLC7A3, MARK1,
TMEFF1, MAGI1, RND2, CER1, IGFBPL1, KLHL23, TUBB2B, PTPRG, MEX3A, FBN3, EMILIN3, LRP4, MAP1B, IL17RD, GPR161, VANGL2, DNMT3B, OTX2, TBC1D16, RCN2, SALL3, FOXH1, SALL4, ZNRF3, CLDN6,
NXN, PODXL, FERMT2, LINGO1, FKBP10, BMPR1A, ZIC2, NINL, CSRP2, CXADR, IRS4, EFNB3, DLL1, IGDCC3, PRTG, EPHA7, CRIPTO, ROR1, LRP6, NKAIN1, COL2A1, ADGRA3, FGF19, ZNF462, GAS1,
SMC1A, CRABP1, FIGN, YAP1, MYH10, ENAH, PLEKHG4B, SPSB4, MID1, GYG2, ART5, FZD7, NES, LAMA1

Gene set: Semilobar holoprosencephaly ORPHA:220386
